Organism: Xenopus tropicalis
Source: Alliance of Genome Resources disease annotations
Evidence codes: IEA electronic annotation

Associated genes (1):
- ctcf (CCCTC-binding factor): implicated via orthology, IEA based on CTCF (Dme), CTCF (Hsa)

Disease: autosomal dominant intellectual developmental disorder 21
An autosomal dominant intellectual developmental disorder that has material basis in an autosomal dominant mutation of the CTCF gene on chromosome 16q22.1.
Identifier: DOID:0070051
Synonyms: autosomal dominant mental retardation 21; autosomal dominant non-syndromic intellectual disability 21; CTCF-RELATED CONDITION; CTCF-RELATED DISORDER; CTCF-RELATED NEURODEVELOPMENTAL DISORDER; INTELLECTUAL DISABILITY-FEEDING DIFFICULTIES-DEVELOPMENTAL DELAY-MICROCEPHALY SYNDROME
Parent terms: is a autosomal dominant intellectual developmental disorder
